Organism: Rattus norvegicus
Source: Gene Ontology annotations
Aspect: biological process
Evidence codes: IBA biological aspect of ancestor; IDA direct assay; IEA electronic annotation; IEP expression pattern; IMP mutant phenotype; ISO sequence orthology

Genes annotated directly (9):
- Epas1 (endothelial PAS domain protein 1): acts upstream of or within, ISO | involved in, IBA
- Nos2 (nitric oxide synthase 2): involved in, IMP PMID:15800493
- Vegfa (vascular endothelial growth factor A): involved in, IMP PMID:16203926
- Ccr2 (C-C motif chemokine receptor 2): involved in, IEP PMID:15178559; IEA
- Tgm2 (transglutaminase 2): involved in, IMP PMID:15550691
- Eln (elastin): involved in, IDA PMID:12844513
- Bgn (biglycan): involved in, IEP PMID:11728008
- Nppc (natriuretic peptide C): involved in, IEA; ISO
- Csrp3 (cysteine and glycine rich protein 3): involved in, IEP PMID:16519896

Genes annotated directly: acts upstream of or within, ISO (30):
- Adra1b (adrenoceptor alpha 1B)
- Atg5 (autophagy related 5)
- Atp7a (ATPase copper transporting alpha)
- Axl (Axl receptor tyrosine kinase)
- Bak1 (BCL2-antagonist/killer 1)
- Bax (BCL2 associated X, apoptosis regulator)
- Cbs (cystathionine beta synthase)
- Chd7 (chromodomain helicase DNA binding protein 7)
- Crb1 (crumbs cell polarity complex component 1)
- Cts8 (cathepsin 8)
- Dbh (dopamine beta-hydroxylase)
- Ext1 (exostosin glycosyltransferase 1)
- Fam3a (FAM3 metabolism regulating signaling molecule A)
- Fgf10 (fibroblast growth factor 10)
- Fgf8 (fibroblast growth factor 8)
- Foxc1 (forkhead box C1)
- Foxc2 (forkhead box C2)
- Hoxa3 (homeobox A3)
- Igf1 (insulin-like growth factor 1)
- Itga4 (integrin subunit alpha 4)
- Jag1 (jagged canonical Notch ligand 1)
- Lif (LIF, interleukin 6 family cytokine)
- Mdm2 (MDM2 proto-oncogene)
- Mef2c (myocyte enhancer factor 2C)
- Ndp (norrin cystine knot growth factor NDP)
- Nfatc3 (nuclear factor of activated T-cells 3)
- Sema3c (semaphorin 3C)
- Tbx1 (T-box transcription factor 1)
- Tgfb2 (transforming growth factor, beta 2)
- Tgfbr3 (transforming growth factor beta receptor 3)

Genes annotated directly: involved in, ISO (13):
Acvr2b, Acvrl1, Ahr, Bmpr2, Dll4, Ednra, Flna, Nol3, Nos3, Npr2, Npr3, Rbpj, Rspo3

GO term: blood vessel remodeling
The reorganization or renovation of existing blood vessels.
Identifier: GO:0001974
Synonyms: blood vessel remodelling
Parent terms: is a tissue remodeling
